Organism: Gallus gallus
Source: Gene Ontology annotations
Aspect: biological process
Evidence codes: IBA biological aspect of ancestor; IEA electronic annotation; ISS sequence or structural similarity

Genes annotated directly (6):
- CDT1 (chromatin licensing and DNA replication factor 1): involved in, IBA; IEA
- DNA2 (DNA replication helicase/nuclease 2): involved in, IEA; ISS
- RAD9B (RAD9 checkpoint clamp component B): involved in, IBA
- TIMELESS (timeless circadian clock): involved in, IBA
- TIPIN (TIMELESS interacting protein): involved in, IEA; ISS
- TOPBP1 (topoisomerase (DNA) II binding protein 1): involved in, IEA

Further genes annotated to more specific terms (6):
- ZNF830 (zinc finger protein 830)
- HUS1 (HUS1 checkpoint clamp component)
- CLSPN (claspin)
- TICRR
- RAD17 (RAD17 checkpoint clamp loader component)
- DONSON (downstream neighbor of SON)

GO term: DNA replication checkpoint signaling
A signal transduction process that contributes to a DNA replication checkpoint, that prevents the initiation of nuclear division until DNA replication is complete, thereby ensuring that progeny inherit a full complement of the genome.
Identifier: GO:0000076
Synonyms: DNA replication checkpoint; signal transduction involved in DNA replication checkpoint
Parent terms: is a DNA integrity checkpoint signaling
Child terms with annotated genes: mitotic DNA replication checkpoint signaling (7)
